# inclusion body myopathy with Paget disease of bone and frontotemporal dementia

Organism: Xenopus tropicalis
Source: Alliance of Genome Resources disease annotations
Evidence codes: IEA electronic annotation

A syndrome that is characterized by progressive proximal muscle weakness, steolytic bone lesions consistent with Paget disease, and frontotemporal dementia and has material basis in mutation in the valosin containing protein.

Associated genes (7):
- egf (epidermal growth factor): marker via orthology, IEA based on EGF (Hsa)
- hnrnpa1 (heterogeneous nuclear ribonucleoprotein A1): implicated via orthology, IEA based on HNRNPA1 (Hsa), Hrb98DE (Dme)
- hnrnpa2b1 (heterogeneous nuclear ribonucleoprotein A2/B1): implicated via orthology, IEA based on HNRNPA2B1 (Hsa), Hrb98DE (Dme)
- hnrnpa3 (heterogeneous nuclear ribonucleoprotein A3): implicated via orthology, IEA based on Hrb98DE (Dme)
- psmc5 (proteasome 26S subunit, ATPase 5): implicated via orthology, IEA based on RPT6 (Sce)
- tnf (tumor necrosis factor): marker via orthology, IEA based on TNF (Hsa)
- vcp (valosin containing protein): implicated via orthology, IEA based on CDC48 (Sce), TER94 (Dme), VCP (Hsa), Vcp (Mmu)

Further genes annotated to more specific terms (5):
- hnrnpab (heterogeneous nuclear ribonucleoprotein A/B)
- hnrnpd (heterogeneous nuclear ribonucleoprotein D)
- msi2 (musashi RNA binding protein 2)
- msi1 (musashi RNA binding protein 1)
- anxa11 (annexin A11)

Identifier: DOID:0050881
Synonyms: IBMPFD; INCLUSION BODY MYOPATHY WITH EARLY-ONSET PAGET DISEASE AND FRONTOTEMPORAL DEMENTIA; inclusion body myopathy with early-onset Paget disease of bone and-or frontotemporal dementia; inclusion body myopathy with Paget's disease of bone and frontotemporal dementia; Inclusion Body Myopathy with Paget Disease of Bone and-or Frontotemporal Dementia; Lower Motor Neuron Degeneration With Paget-Like Bone Disease
Parent terms: is a limb-girdle muscular dystrophy; is a syndrome; is a inclusion body myositis; is a Paget disease of bone; is a frontotemporal dementia
Child terms with annotated genes: inclusion body myopathy and brain white matter abnormalities (1); inclusion body myopathy with early-onset Paget disease of bone with or without frontotemporal dementia 2 (1); inclusion body myopathy with early-onset Paget disease of bone with or without frontotemporal dementia 1 (1); inclusion body myopathy with early-onset Paget disease of bone with or without frontotemporal dementia 3 (5)
